# 536 min post first-cleavage Ce

Organism: Caenorhabditis elegans
Source: WormBase development annotations

The time period encompassing the 536th minute post first cleavage at 20 Centigrade with respect to Sulston's lineage tree.

Genes expressed at this stage: WBPaper00040986 (56):
- alr-1 (Homeobox ARX homolog alr-1)
- ama-1 (DNA-directed RNA polymerase II subunit RPB1)
- attf-4 (AT hook-containing protein attf-4)
- C25D7.10 (TPT domain-containing protein)
- C50F7.5 (Basic proline-rich protein)
- cdc-5L (Cell division cycle 5-like protein)
- ceh-16 (Homeobox protein engrailed-like ceh-16)
- ceh-21 (Homeobox protein ceh-21)
- ceh-41 (Homeobox domain-containing protein)
- ceh-43 (Homeobox domain-containing protein;Homeobox protein ceh-43)
- ceh-6 (Homeobox protein ceh-6)
- cep-1 (Transcription factor cep-1)
- cnd-1 (Neurogenic differentiation factor 1)
- dhhc-10 (Palmitoyltransferase)
- die-1 (C2H2-type domain-containing protein)
- dsl-1 (Delta-like protein dsl-1)
- egl-27 (Egg-laying defective protein 27;GATA-type domain-containing protein)
- egl-5 (Homeobox protein egl-5)
- elt-1 (GATA-type domain-containing protein;Transcription factor elt-1)
- elt-6 (Transcription factor elt-6)
- eor-1 (C2H2-type domain-containing protein;Zinc finger protein)
- F21D5.9 (C2H2-type domain-containing protein)
- fkh-4 (Forkhead box protein fkh-4)
- gadr-1 (pseudo)
- ges-1 (Gut esterase 1)
- glp-1 (glp-1/Notch intracellular domain)
- lin-26 (Transcription factor lin-26)
- lin-39 (Homeobox protein lin-39)
- lsy-27 (Zinc finger protein lsy-27)
- mab-5 (Homeobox protein mab-5)
- madf-10 (MADF domain-containing protein)
- mnm-2 (Zinc finger protein mnm-2)
- moe-3 (CCCH-type zinc finger protein moe-3)
- myrf-2 (Myelin regulatory factor homolog 2, N-terminal)
- nfyb-1 (Nuclear transcription factor Y subunit nfyb-1)
- nhr-171 (Nuclear receptor domain-containing protein)
- nhr-23 (Nuclear hormone receptor family member nhr-23)
- nhr-25 (Nuclear hormone receptor family member nhr-25)
- nhr-49 (NR LBD domain-containing protein;Nuclear hormone receptor family member nhr-49)
- nhr-68 (NR LBD domain-containing protein;Nuclear hormone receptor family member nhr-68)
- nhr-69 (Nuclear hormone receptor family member nhr-69)
- pal-1 (Homeobox protein pal-1)
- pgp-3 (Multidrug resistance protein pgp-3)
- pha-4 (Defective pharyngeal development protein 4)
- R144.3 (C2H2-type domain-containing protein)
- rad-54.L2 (Helicase ARIP4;Helicase ATP-binding domain-containing protein)
- rbm-26 (C3H1-type domain-containing protein;RRM domain-containing protein)
- saeg-2 (Suppressor of activated egl-4 protein 2)
- sdz-28 (BTB domain-containing protein)
- sup-37 (C2H2-type domain-containing protein)
- swsn-7 (ARID domain-containing protein;SWI/SNF chromatin remodeling complex subunit swsn-7)
- tbx-8 (T-box transcription factor tbx-8)
- tps-2 (Alpha,alpha-trehalose-phosphate synthase;Trehalose-6-phosphate phosphatase C-terminal domain-containing protein)
- ttx-3 (LIM/homeobox protein ttx-3)
- unc-130 (Forkhead box protein unc-130)
- zip-8 (bZIP transcription factor 8)

Identifier: WBls:0000647
Parent terms: is a occurrent; is a C. elegans life stage occurring during 3-fold embryo; part of 3-fold embryo Ce
